Transcription factor: TRPS1 (transcriptional repressor GATA binding 1)
Organism: Homo sapiens
Source: TFLink, small- and large-scale evidence (part 4 of 5)

Targets, continued:
TRAM1, LMBRD1, ANKUB1, ZNF322, HEATR5B, SPOCK3, TRAJ7, TNFAIP3, SFR1, TAS2R14, SULF2, C17orf58, TM2D2, CENPC, OBSCN, LHX4, ITGA10, WNK1, UCP3, CDT1, STUM, CAV1, ZBTB20, ANKRD13D, ARID3A,
DNAJB5, API5, PGS1, SSH2, KLHL12, TEX14, EXOC7, RAB9A, RRP36, SLC44A3, PIWIL4, TRIM26, CELSR2, MCCD1, WDR33, FBXO16, RPN2, DUSP2, IVD, WHRN, BUD31, PKD2, MCPH1, PPOX, COMMD3,
DPPA4, PABPC4, MANF, TMEM87A, CCR5, DTNB, EIF4H, RNF169, TNFRSF10B, ZNF347, ANK2, ADAD2, LITAF, SMIM17, COA3, PHKG1, OSGIN2, LIPE, PDE7B, REXO1, SLC22A23, ZNF341, MAN1A2, PLET1, KRT6A,
CDADC1, TMEM254, GJC3, PNLIPRP3, NOD2, MARK3, PTGDS, DUSP6, GPER1, CAPN13, SERPINB2, CD48, C6orf89, NBAS, HSDL2, RHOB, TOP1, MIER1, HLA-C, SYSRN, BLM, MIP, GAPDH, MBIP, CATSPER1,
CCNB3, RNF113A, CADM3, MIER2, NDST2, METTL16, PAXBP1, TXNDC16, ZNF783, IRX2, IP6K1, BCL2L11, SCNN1D, SIDT2, F10, QPRT, PDHA1, SNURF, UQCRHL, COLEC11, FUS, CDKN1B, ACADVL, KIF1A, NYNRIN,
OR11L1, COX20, CDK14, CGB7, TRIM71, KCNA1, CEP97, SEMA3F, HLA-DPB1, PURB, HLA-A, STUB1, RABL2A, YAP1, ATP8B2, CARD6, PDE3A, FASTK, UACA, APH1A, OBP2B, PSMB4, ERMN, HBEGF, YOD1,
NEK3, HMBS, CLXN, MARCHF11, TUBB4A, PLAGL2, SIGLEC7, POLRMT, RPL17, PIKFYVE, NKX2-8, ZIC4, CXCL11, MED9, ISG20L2, BPNT1, TSLIG1, TSGA10, FSCB, VEGFC, ARHGAP29, FOXJ1, IDUA, RBMS2, ACSM2A,
CCDC88B, SOSTDC1, TMEM17, SLC75A1, ARHGEF1, RRBP1, PATL2, C8orf33, ADIG, FKBP9, MBNL2, RSPO4, GAPT, BORCS5, NUP93, ACOT12, ICMT, FGFRL1, NFAM1, JPH2, ACD, BLTP1, ALS2, PPP4R3A, ZC2HC1C,
EIF4G3, PRDM10, GALNT2, TESK1, MIB2, H2AZ1, ARMC2, CABIN1, TRUB2, PIK3R5, GSTM5, TAOK1, PEX10, SEPTIN1, PYURF, CXCR2, LDHC, CCR10, GNB1, PTPN6, LRRTM3, HIRA, DLEC1, BRCA2, INIP,
ARPC4, HS3ST3B1, TNRC6C, SLITRK6, SLC15A1, PGRMC2, TMTC4, FOXL1, TPSG1, CORO7-PAM16, NRG1, TNFRSF1A, GDPD4, EPM2A, HPCA, GRIN3B, FAM111B, TMEM269, PTGR2, ZNF396, S100A16, ERLN, ZNF114, TLR8, TALDO1,
TSLIG3A, NASP, MAST2, NRG3, P2RX6, TMEM65, C4orf36, TRAPPC8, DDX39B, KCNK1, KMT5B, SNX2, RIMS4, APPL2, AADACL4, NOMO2, DDX19A, CRACR2B, SERINC4, PLAUR, LDLRAP1, IGFBP4, DNAJC9, SMIM12, KLHDC7B,
FFAR2, OR1I1, SPC25, GTPBP6, RBM12B, TRIM67, NCOA5, LDHB, STAU1, CEACAM20, KRT39, TMC4, ZNF683, TMPRSS13, WDTC1, ARMC1, RNF19B, CNKSR2, ZNF226, WEE1, ACOXL, ASIC3, PFKFB4, HTATIP2, GRPEL1,
CYP2E1, SOX21, SKIL, CAPZA1, METTL25, IFNL1, TARBP2, FRY, HOGA1, C20orf144, CABP7, ZNF430, PROB1, FGF12, PHKG2, C20orf173, PEAK3, FDPS, SPIN2A, S100A5, HINT1, MPST, OLIG2, GIPC2, PPIE,
GPAM, ARHGEF16, SEMA4F, ADAM29, LCN6, PANO1, PITX2, RPL37, SLC18A3, DMRTC2, POLR1H, KBTBD3, ADRB2, ZNF212, ZNF454, DYNLT2, DCLK1, PIP5K1A, KSR2, WNT10B, PROX2, EPX, WDPCP, ANKRD20A8P, MRPS12,
ATP5PB, IDH3G, MLXIP, MGLL, CHD4, NPAT, CLEC3A, PSMB6, PAX2, PGR, COPS7B, SENP3-EIF4A1, ZBED11, AIFM3, POLR3E, SLC47A1, GOLGA1, CCNYL1, GALNT8, CA14, CYREN, ADPGK, ANXA8, PLEKHG6, EIF2S2,
CERS3, CXCL16, GPRIN3, NCOA1, FBXW9, MMP2, PFN1, C1orf232, GINM1, TMEM9, ZNF789, EXOSC3, SCARF1, DMRT1, SPMIP8, TSNAXIP1, VIPR1, ZBTB39, IZUMO4, PRKRIP1, BCAS2, CBLN2, ANKAR, PHF21A, FAM135A,
ZFP90, CNOT11, ARAF, SCG3, XPO6, JUNB, NICOL1, PPM1M, CMBL, TSG101, ACTR1A, YY1AP1, HOXA2, BMS1, PDE2A, OLFML2A, UCP2, MCUB, SSRP1, SFT2D3, VEGFA, TLX1, IGSF10, MOXD1, TMEM268,
CHRM5, CTNNA3, GRAMD1A, SYTL2, TGFBR1, GRIPAP1, CPN2, PNPLA6, MYRIP, CRABP2, DNMT3L, MTA1, PLD1, ATP6V1H, SLC26A5, CAMTA2, CA3, WIPF3, SPHK1, KLHL40, SOX1, NBEAL2, CTU2, DENND10, ZBTB14,
SH3GL1, RUNX3, ILF3, ELP6, ZNF765, RASA2, SLC38A1, SRRM2, PTPN21, KCNE5, TMX3, SLCO4C1, PYCR3, GALNT4, LOC400499, SNX33, DSN1, MGAT1, SPATS2, COL5A1, RPS17, MUC6, IGSF11, EPC2, BAK1,
COLGALT1, CCDC171, CPEB4, LARP4B, SPRYD4, TRIM9, GLIPR2, CPT1A, TRBV20OR9-2, ZNF677, TAF2, TNFRSF13C, SNX29, CSNK1G2, CDC20B, MT2A, FLT4, H2BC11, PLCB4, TARM1, JADE2, METRN, USP8, PLEKHM2, BSX,
GLS2, GATD1, LAMTOR4, SLC8A3, CTXND1, ATG3, SPECC1, PRKG2, ELF3, MATN1, ARHGEF9, SMTN, CABYR, CCDC116, RPS15A, KHSRP, SYDE1, CEBPZOS, PXDC1, SCN4A, LY6G6E, PRM3, LARP6, GOLM2, ELOB,
CLDN16, INSR, NDUFA2, PTPN18, LYRM1, RAP1GDS1, ZNF746, ASB9, ETFBKMT, PLGRKT, APBB1, CTNND1, KAT5, SCAMP5, TCEANC, IL12RB1, FKBP5, VWA7, DKC1, GAD2, PTPN7, RAB6B, MAP2K1, H2BC5, PRPF4,
ORAI1, ZNF644, LRRTM4, HNRNPR, CNR1, EYS, ACOT4, PDK4, TMEM131L, PRSS2, ZNF623, TINF2, CPD, SYNRG, CPNE8, POLR1F, SLC30A3, C1QB, NME7, RPUSD4, NT5C1A, SF3B1, HCN4, TEDC1, PSME4,
AAGAB, DLL4, C18orf32, ABL2, TOMM40L, MYADM, FBN1, MUC17, KIF4B, IGLJ7, PTDSS2, MINK1, ZBTB26, CLTA, WNT2B, SLC28A3, LRFN2, SPX, ZNF579, C1GALT1C1L, PRSS35, KLHL22, BBS1, STX3, KPNA5,
REEP2, TADA1, SEC31B, AGK, PSCA, RAVER1, CASP2, HINT2, SPDYE3, PGM2, MARVELD1, NDUFAF3, ADIPOQ, KRT76, ZNF343, CLDN19, PNP, CHRNA3, EREG, RERE, DSCC1, BRPF1, VCAN, DKK3, SLC4A4,
PEDS1-UBE2V1, CHRM3, DSE, POLG2, ZNF484, ZDHHC21, EOLA2, PTP4A2, GCGR, LEO1, CYTL1, ICA1, RBM43, ATG4C, ANKRD34B, ZMYND12, PXMP4, ATP5MF-PTCD1, TNFSF11, VPS72, SH2D3C, CENPM, SSX3, DHX35, ERN1,
AVP, ATG4A, DLX4, FAM219B, ZNF451, MGAT5, FADS1, PPARA, EDIL3, PHF23, PSMD3, POLR2G, TMEM200B, POFUT2, RAB9B, HLA-DPA1, WIF1, CASKIN1, VEPH1, KRTAP6-1, TSPAN9, KRTAP13-4, MS4A7, FAM32A, LDOC1,
ASB18, MAS1L, ACSL3, HOXA4, POU4F3, CAPN5, ZEB1, SLC4A2, TRAFD1, RTCB, KIAA2012, HELLS, SLC7A6OS, CCDC107, NOL8, FETUB, ACE2, PPDPF, RPS27, NFYC, TRGV1, NFRKB, MRPL47, SPACDR, CASP7,
ARL2, CHST15, NKAPL, TLN2, GPR160, C2, MSGN1, OXSR1, ZSCAN22, MOGS, RAD9B, FGR, NDUFAF4, MAP7D1, DISP1, BST2, PTCHD3, DEPP1, PIGM, MYZAP, SLC27A6, CTSA, OTP, NR3C2, KRTAP4-4,
ZNF268, KRT18, CHMP1B, TOM1L1, NHLRC3, PUS7, TCEA1, CD72, PCDHB15, PHF11, IKZF2, TGFB1, UBE2Z, ZNF581, DNPEP, VPS29, NMU, TEX15, GTF2E1, COL26A1, ZNF395, RET, CIMIP2A, C3orf22, PKD1L2,
ADAM12, PHF1, EIF4G2, ZNF628, SP2, ATXN1, KLRG2, KIFAP3, VDAC1, HECA, TAP1, ZSCAN10, ADAMTSL5, ZBTB24, SAMHD1, ALG1L1P, GDI1, IGHJ4, TYW1, GSDMC, RWDD2A, ISCU, M1AP, MARCHF1, APOF,
TNNI3K, WDR45, MLEC, SMARCD1, MYDGF, RNF144A, PRR34, DHFR, TINAGL1, DUSP5, NSMCE2, ZNF366, PRIM2, CNST, TRIB3, ERICH6, FAM78A, TMEM123, PPP4R4, NIM1K, CCNE2, RABGAP1L, CSRP3, ZNF761, CDH6,
SOCS1, COPZ1, ATXN3, MTHFD2, TRIM46, PPARD, NID2, CSNK1G1, MRAP, ATP12A, NACA, ZNF649, LRRC30, OR8H2, SETX, RLN1, APOC2, PTGIR, NCR1, TRAV40, LAX1, KLHL28, IFI27L1, KRT13, TRPT1,
POLR3C, RBM44, MAF, KICS2, HNRNPH3, ULBP3, XPNPEP3, PML, C8orf48, ZNF70, EIF2B4, AQP7, ACTRT2, TP63, ODF4, STRC, VWC2, REC114, PAXIP1, SPDL1, ANKRD36B, UBE2E2, HDLBP, BBOF1, PMEL,
KIF2A, GDPD3, TRPS1, SRSF5, ABHD14A, VPS18, THBD, KCNMB4, AGBL2, DPM3, SLC30A7, ATP5PD, HSPA1B, GTF3C5, C17orf113, DCAF12L2, PRDM5, ZNF217, PRODH2, AGTR1, NKX3-1, PSMB8, IDO1, DNAJB6, RIPOR1,
NKAIN3, GRHL1, MAP2, CXCL6, NPAS4, GADD45B, PPP1R18, CREBZF, MRPL32, TCTN3, NCMAP, ZNF445, NDUFC2-KCTD14, EPHX3, OXSM, TMX2, SSR1, ALAS1, CATSPERT, SLC35H1, WBP1, OPN4, TBC1D16, ITPKA, ZNF695,
PAK4, GALK1, SLC4A3, SYN3, TYW3, HMGN5, DLL3, NELFA, CDC42EP3, OR8J3, SIN3A, DHRS9, CFAP157, GUCA1B, SPNS1, CFHR1, CCPG1, TRPV3, EPS8, SYTL1, CDC42EP5, MOCS2, SAC3D1, SLAMF9, MAGEA12,
OVCH1, KCNC1, ZNF16, RAB34, CEPT1, CNTD1, HOXB13, SAA2-SAA4, ODAD4, PACSIN2, HPF1, MGP, STRN4, NAXD, ACTR8, CRYBB2, EMB, NMUR2, JADE1, CD276, TMEM74B, CEP63, SLC66A3, AK5, AMBP,
MRPS7, FAM240C, PRDM2, AQP10, PTCH1, SYT12, TSNAX, MAOA, COX7B, BSPRY, LIMS2, LMLN, LASP1NB, HCST, SYNE3, UQCC2, SOX14, GSK3B, GLCCI1, ASB16, SLC6A7, PHC1, ANKRD40, PCTP, ATP8B1,
OST4, HAPLN1, POC1B, LURAP1L, NCF4, SEC14L1, VPS13C, STK32C, WDR55, C9orf40, LIN28A, ZNF485, DHRS7B, DUSP26, GRIN1, TPD52L2, TM9SF2, COLEC12, UBE2O, ZNF785, CDC42EP2, GABARAP, SIRAL2, RASSF9, MICOS10-NBL1,
CBX7, SUMF1, PLD5, NDUFS2, ADAMTS15, COL9A2, GATA6, TMEM221, CD8B2, GLTP, ZNF276, DNAI1, PHF20L1, FGF8, GCC1, ZMAT5, ABCG2, KIRREL2, TCAP, MDH1B, CLDN3, VWCE, ITPRIPL2, PARG, MICAL2,
SALL3, JSRP1, KCND2, NLRP14, ARL9, ZNF625, TLX3, GALR2, BASP1, STEAP4, EYA4, TRIM37, TIMM17A, KRTAP2-3, TBCE, UTS2B, WDR97, COA4, FBLN5, SKA3, HSPA2, GABRA2, UFD1, CWC27, HTRA2,
TRIM16, CRYAB, LDLRAD2, ZNF711, TMC1, NELFE, LMOD1, SGK3, FIRRM, CCL15, NUAK1, CYP11A1, IL22RA1, CCDC38, PPP1R1B, RAB39A, NOX4, PDE4A, PARVA, DCAF15, TMEM129, CKLF, MT-ND1, ANKRD17, CEP19,
TMEM225B, ZNF808, NUP35, MARCHF5, TARS1, THAP3, ASB6, DNM1, STMP1, CTNS, ANKRD34A, ZNF326, LRP1B, GPATCH11, SEC63, FRAT1, SVOPL, FBXO45, ZBTB3, FOXA3, ZSWIM8, NTN5, SKIC2, TRIM59, OFD1,
TNIP1, RUVBL2, MYH14, NKX2-5, LRRC56, CYB5D2, ATP6V0A2, SLC12A9, ARMC3, VCPIP1, MSC, DCST1, PRR22, SPOCD1, RGCC, MAGOH, HS1BP3, LYPD8, SMC3, REEP4, KCNIP1, MFSD1, FOCAD, UGP2, KIZ,
C1QBP, FAS, PHF8, ZNF853, TMEM204, MUC1, C2CD2, MYL12B, AMY2B, ITGB1BP1, ELAVL1, SLCO1B3, TMUB1, ZNF418, TMEM143, PRAME, CDYL2, PROSER1, ECE2, CXCL3, OSBPL10, C11orf86, SLC9A3, INPP5K, KCNE3,
RAB40B, EPS15, THAP10, ACSM3, HIC2, CTSL, RARRES1, CNTN4, ADRB1, RPL37A, ST3GAL2, CYP4F8, BTG2, MAPK8IP2, PSG7, PPP1R15B, MRPL49, ACVR1C, NSUN7, DCAF4, LRCH1, VWA5A, FRMD5, RBM17, LRRD1,
GPANK1, CCDC51, ERAL1, MTCL2, ABCC9, CD40, UTP6, PXK, PNISR, PSMB11, SNAPIN, TMEM43, MAEA, NDUFS4, EMP3, KRT7, HEPACAM, NUBP1, SLC67A2, SERINC2, TMEM98, MICOS10, SCUBE3, SRCAP, SMPD2,
RGS9, KRT34, BPHL, MALRD1, KRT25, GARRE1, GPCPD1, KIF12, NTRK3, SLC25A36, SF3A3, DUSP19, TERF1, BIN1, PPP2R3A, H2AC7, TPSD1, RFESD, CDC5L, SNX24, ALOX5AP, HECW2, PCNT, SOAT2, BCL2L12,
NMNAT2, CAMKMT, CREB3L2, BSND, C12orf43, GM2A, CDC16, RTP4, SFTA3, NEFM, APP, CLDN5, ZCCHC2, TRBV6-5, ASCC1, CCND1, PDE12, HAUS2, ATP10A, DMAP1, FAM162A, PRSS27, FAT1, RING1, SNAI2,
OMA1, SSR4, SUSD3, NNAT, ZNF439, TMEM150A, FGD3, FAM3A, RASAL2, SERPINB9, NUDC, EVPLL, PARP15, UBL7, ANKRD13B, GDF11, ZNF846, YME1L1, STX8, SMOX, GPR153, STX10, SPACA5, NFKBIZ, ADORA2B,
GPATCH1, EWSR1, HMGCR, SLITRK4, KPNB1, USP44, CDHR1, ARPP21, RBM4B, ERBIN, SLC6A4, CACNA1B, SFI1, CFAP20DC, LMNB2, JMJD1C, DOCK11, CDKN2A, MCAM, TACR2, YIPF6, CCDC134, SMPD1, U2AF1L4, RAP1A,
RPL27A, SLC22A12, EDDM13, IL32, C11orf65, FLT3LG, AP4S1, DUT, TPSB2, HGH1, TXN, PFAS, SH3RF3, ZNF230, PLXNA3, CELF3, SLC35B2, ZSWIM6, FBXO41, TMEM116, MARK1, PRC1, H3C1, CEBPD, IPO7,
PDPN, MID2, PILRB, TNFSF9, APOBEC3A, PTAFR, ESX1, TRIM33, DDN, CDX2, IL40, SGK2, ENGASE, MTMR14, PHAX, CHRNA1, OPRK1, ICA1L, CRACDL, GDF5-AS1, PSMD14, C5, B4GAT1, ANKRD30B, SHANK2,
GLO1, DIAPH3, RO60, SULF1, ANKDD1B, MTMR3, PLEKHA7, SNAP47, PEG3, SIPA1L3, B3GNT6, RNF180, CPNE7, PLBD2, IGFBP3, TIGD2, PPP1R16A, CLASP1, ANXA3, TP53BP2, UNC13B, CNTN5, GPC2, NDUFB2, CHMP2A,
EDF1, ITPRID1, SYCE3, SMAP1, CDKL2, PARK7, GLS, REEP1, ARSF, CNTLN, EPO, PHF20, RBM22, PABPN1, ZFP2, GLI3, LYSMD2, FHL1, AKR7A2, LOXL3, LINC03040, MLC1, CACNG8, ZNF593, RANBP6,
LRMDA, NUP188, TUBB1, CALCOCO1, RAB19, C22orf42, ABCA8, SPATS1, SLC4A1AP, SPIN4, SERPINA4, ICE2, ADRA1B, TEAD1, PPM1F, BEND4, SMPDL3A, LY6D, ZNF594, POC5, YJU2, DEUP1, YWHAH, PPWD1, CASP14,
FTSJ3, CHTF18, NRROS, TMEM263, ENPP5, CCL21, PSMG1, CDCA7, DDR1, LRP2BP, RNF186, PKIB, SLC35E4, LCMT2, VWF, SESN1, MAN2A1, CYB561A3, HADHB, TTF2, RABGGTB, PLPP1, ERAP2, ADCY7, NOXO1,
HDAC7, MAP3K1, BORCS7, KANK4, ZNF121, C12orf56, NUDT13, STAB2, KRTAP10-6, TATDN2, PCNX3, NAA60, FSTL3, IL4I1, TOX3, ZNF84, INTS11, OSER1, CDKL3, RSPH4A, XRRA1, FSTL4, ZNF511, RCC1L, ZNF202,
COPS6, ARHGAP17, GPKOW, OR13C8, RGPD8, GATC, CLPSL1, TNS4, CLDN34, E2F2, ACYP1, ADD2, PAX5, SCAF4, NPR1, CELSR1, BTN1A1, SUPT16H, ZBTB7A, AGBL1, RMND1, SERPINF1, LEPROT, CLDN10, TRAJ6,
OCM2, PSG4, CA11, NPC2, ZMAT3, OAZ2, SIRT4, ZNF566, TXNDC5, AMMECR1L, FOXN4, IFFO2, KRTAP10-10, IFNAR2, RNF151, AXDND1, EDNRA, GREB1L, RNF213, LMNTD1, RBBP9, ST6GALNAC3, POU2AF1, HDAC8, PTF1A,
USF2, KLC4, ADNP, APOL3, EIF3E, ARAP2, TOLLIP, ADCY8, HSD17B7, ZNF26, NUDT2, RBKS, GNA12, FGF1, GJB7, OVCA2, RAB33A, STXBP3, ACBD3, AFM, TUBA3C, RASA4B, HNRNPK, TEFM, CHODL,
LMAN1L, BTBD2, RTBDN, ELFN1, AP5S1, RPS24, UCMA, SMARCC1, SCRIB, PLEKHB2, SOWAHB, RASD2, ACBD5, SLC22A31, ZSCAN5A, SPATA21, STAC3, METTL17, TMPRSS2, ZNF718, SCEL, FRA10AC1, SEC22B, ARHGAP23, EXOC1L,
DYNC1I2, NAPEPLD, CEACAM21, AMER2, NME4, GUCY1B1, ZNF511-PRAP1, B9D1, XBP1, SCRT1, TSPOAP1, FGL1, IGLL1, ZYX, GARIN3, TPRG1, WBP2, KRT36, DNAJB8, EBPL, TRBJ2-7, FOXD3, BZW2, ZNF45, ZIC3,
NR1D2, TONSL, FSAF1, DDX42, G6PD, TRNT1, TRAPPC2B, ADGRE3, ME3, DCHS1, EPDR1, HNRNPUL2, ETFA, TAF6, GSDMD, MAGEB17, GCK, MAB21L4, HNRNPH1, ARHGAP36, LCE2D, MEA1, NXPH1, PNPLA2, SLC41A3,
OR6C65, CENPF, RINL, SARAF, LAT2, PPP6R1, CROCC, MLLT11, ZNF616, THOC2, PCBD2, ANKS1A, LATS1, SCG2, UBAP2L, WDR19, SFMBT2, SEC22A, SPACA6, SRP54, SYMPK, CDK4, TLNRD1, TMEM213, NPIPB8,
CFLAR, DPH1, CLCA4, LAYN, DRC2, KCTD21, LAMC2, SLC35F5, GPAA1, FZR1, CNEP1R1, EED, FKBP3, LACRT, XPO4, ECM1, GRAP2, RSRC2, CLEC19A, PDS5A, ZBTB2, MSANTD1, TAAR2, NUDT6, DNAAF5,
MED11, UBTD2, POTEH, NDUFA10, NBPF1, C1orf52, ATP5MC3, CENPA, AKAP19, CYTH3, CABP1, TCEAL1, WNT7A, AFF2, TTLL1, TEX46, HAS1, ERCC6L, MCOLN1, UFC1, NPR3, KISS1, GNA11, KANTR, SNTB2,
LSM6, RNF220, P2RY6, CMPK2, STX11, RBM38, MTDH, PRKG1, TMEM25, ATP5PF, GPHN, UBL3, IGLV2-11, ULK2, MCF2, CGB3, SLC7A6, POLR1A, CDAN1, TMIE, CAPN14, HEBP2, MYORG, OGFOD3, LEKR1,
NAA35, OTUB2, TCF15, ATN1, FAM181A, PIH1D2, GGPS1, RABL2B, NIT2, RGSL1, MED27, IL17REL, HIRIP3, ZNF438, THSD7A, USP6, PHAF1, ZNF510, DGKD, COL8A1, ZNF324, TMEM175, NEUROG2, FBXL15, DLX1,
ZFP36L1, ENSA, LCAT, MBD2, CDK16, CRTC2, HCAR1, SIRT2, CREB3L1, CD300LD, FBXL4, ITPRIPL1, MAP3K10, IL24, C1QL2, KYAT1, LRFN3, TMEM37, TIGD1, KANK3, CDR2L, TIMM9, BRK1, RAB5C, SNAPC2,
METTL14, KLHL18, TNNT1, UGT2B7, PRRG3, ANKH, ANKRD55, TDRD6, SLIT3, SLC14A1, CCDC122, HSPA4, TRIM64C, TAB3, SLC12A7, TNKS2, BAHD1, GARIN1B, LSR, SUGP1, KCNIP2, KCNG2, BCR, MYOCD, CCT8,
MYG1, EGR1, ARMC10, SH3PXD2A, KATNAL1, RANBP17, NDUFA13, PIP4K2C, WASHC4, IRF4, TSEN54, TMEM42, ADAM10, ARSJ, ZNF181, MRPS31, DRC3, AHRR, PTPN2, MTMR2, CES3, ACOT9, COX15, FER1L5, CMTM2,
LDAF1, UBAP1, FYTTD1, BCAP31, MT-ND2, EVI5, SLC25A23, DZIP3, TCP11, ATP6V0E1, EIF2AK3, TSPAN15, RFX7, FBXO36, HMMR, AGL, JTB, SNX4, PRDX1, NDRG3, PYGL, GLIS1, WWC3, IFI27, ACTB,
ZC3H14, TRAK1, ALDOA, HMG20A, NPL, ZNF132, PSMB3, FAIM2, RPL21, HLA-DRB1, IGLV1-47, ANKFY1, DUS2, IFIT5, CLHC1, TMEM222, CACNA2D1, KLHL23, FECH, ZNF134, SDR16C5, SH3GLB1, SNRNP40, NETO1, APPBP2,
CRY1, RTTN, RTL1, TMEM95, HADH, LARP4, NAT14, ZNF480, IGHE, PKD1, P3H3, DHODH, PPP1R27, TGM7, DLK1, GNAQ, ZNF208, CRX, TMEM87B, MYLK, ERCC3, TMED9, ARFIP1, TRH, PLPP5,
SNRNP25, GPR162, ICAM3, KLK8, SNX11, ALDH4A1, GCNA, NEIL2, OSBPL1A, SPRY1, NKAIN2, DNAJC18, RAD18, C1QTNF9B, KRT80, FZD9, CD81, AGO1, FLOT1, CLDN6, MTUS2, PIBF1, CARD19, ACTR3B, ZNF549,
SPIN1, SLC35E2B, KBTBD11, TDRD9, RAB17, CYC1, EGLN3, ART5, HIBADH, GJA5, C5orf22, EPCAM, GAS2L2, PAQR7, RPS6KL1, FAT3, NDUFAF5, GPS2, FANCD2, POTEF, ACSS3, PTPRN2, ZNF572, OSCAR, SEC14L5,
P4HTM, AP1M1, MTM1, TAF8, ITM2C, ZNF148, ADAM32, ACTL6A, SLC20A2, MKKS, VCF2, DTWD1, NUCLEOLIN, NECAP1, HAAO, CHCT1, SIM1, TICAM1, HGSNAT, OVOL3, ASL, GPS1, CGRRF1, AKIP1, DRG1,
ATP6V1F, PRNP, MLANA, ATP6V1C2, PPT1, CYP46A1, KCNJ6, CPM, PTPRR, CD109, RTP3, PGM2L1, KRTAP10-1, ANXA4, FGF14, WSCD1, HGF, MYBPC1, PAOX, IFT172, CD55, HMGN2, RASGRP2, HDGF, ACP5,
ELOVL3, VILL, BUB1B, CLCN6, FEZ2, BIRC6, TSR1, LOC730098, SLC35C1, OR4K1, RNF144B, OSBPL9, LINC02961, PRAP1, RBSN, NCAPD3, TMIGD3, P2RX1, PPM1G, NOL3, ATP13A3, TRIM40, ZC3H11A, GBP2, RNF227,
KCNK9, DRC10, HIF1A, RNF216, GALK2, CDK15, JAZF1, CACNA1E, THAP2, OTC, ZNF227, ACVRL1, IDI1, USP46, POLE2, SZRD1, NCS1, FAM47B, EFCAB13, LPAR2, DIRAS1, ZNF91, CXorf58, CCDC127, OSGIN1,
SUOX, LZIC, PINX1, TBC1D24, GHSR, MCOLN3, C4A, RBM26, TULP2, CAB39, RAB39B, PCK2, TSGA13, LXN, ACTG1, MS4A5, EXOC4, RPS19BP1, NEK1, HSD3B1, TPPP, EDC4, ASAP2, ZMAT1, FRMD4B,
DCST2, SH3BP5L, TBC1D19, DNAJB9, FARSB, PLXNB3, TMEM200C, COQ10B, GRK3, DDRGK1, SGMS1, ATP1A3, INPP4A, KIF22, ARL5B, RIMKLB, CDKL4, MRPL52, ZNF85, SMIM22, CACNG4, SLC35E2A, RNLS, DNAJA1, LAMB4,
PLPPR1, PTDSS1, PI4K2B, WDR93, FEZF2, GRWD1, C1orf226, LSM1, CHD6, HMGXB3, ANGPTL2, H2AC25, KCNC4, CTDSP1, CNIH4, GEMIN6, TM4SF20, SPOCK2, TAS2R1, LAMTOR3, CCDC57, ATP1B4, ATP11B, PMPCA, CD164,
CHEK2, PARP1, SMAD2, LDLRAD4, RFC1, SESTD1, SEBOX, KCNE1, CHRDL1, GOLGA6L2, FMOD, BMP6, SGO2, FAM76A, TSR3, CA2, NKX2-6, ZNF862, NT5C3B, BARHL1, NANS, FBRS, EFCAB14, MAP4K5, SLC35B4,
USP32, CCDC146, BCO1, P3R3URF-PIK3R3, EFCAB10, IFT27, PLA2G12A, COL13A1, CIART, WFDC3, CYFIP1, PRSS45P, CHGB, CNPY1, C6orf62, EMG1, CCDC120, NDUFC2, LAIR1, CDON, FASTKD5, STK16, SERPINA10, INHBA, MINDY4,
WDFY4, POU3F1, DNAJC6, OSTF1, C4orf46, MRM3, ZNF629, ACTN3, HCFC2, VPS33B, POU6F2, SGPP1, FSBP, TSSK3, THAP11, ZNF880, SNTB1, NCR3, TEKT4, RTN4, CD6, BSG, BROX, DMC1, SLC38A10,
NOC2L, GRHL3, GLI1, S100A13, RRP1B, CA4, DRG2, MFNG, SCYL1, AGAP3, SNX30, RAP2B, ANP32A, ZNF267, ATXN1L, HLA-F, ITGA1, THOC3, FLT3, CDH4, CAPN15, MARCHF3, VPS13B, ENTPD3, G3BP1,
DTX1, ARID3C, ZC3H18, ADAMTS10, SERPINB8, PLAC9, CD300A, MEGF9, CHCHD10, CTCFL, ASTN2, SPEM3, GLMN, LARP1B, RNF122, SNX31, MAPK9, TYW2, LHX2, HORMAD1, SGF29, H3-5, EBF4, MAZ, KNDC1,
DCLK2, CCNP, IL4R, ASPHD2, ZBTB5, APOA4, KRT79, ADGRG1, IQCE, REP15, THNSL2, CSE1L, RGR, RAET1E, OPTN, URB1, GNA15, MAGEA1, EXOC6B, SZT2, TTLL13, IER2, FPGT, TMCO4, C19orf84,
FKBP8, SIRPG, LGALS1, OR7C1, SEMA6B, ANKLE1, COPRS, CPNE1, MMP11, DNALI1, CA5A, BRAT1, PCYT1A, LTF, TECR, C5orf34, TRIM61, TMCO1, VLDLR, USP48, ARL8A, CAPN7, FRMPD2, SLFNL1, WASHC3,
GSTZ1, AKNAD1, PRSS55, HEMK2, KIAA0232, TTL, PUM3, DNAH11, GPSM1, CTNND2, BCLAF3, SNX3, COG5, POLR2J, DCDC2, PMPCB, TENT4B, TXNRD2, ZBED5, ARHGEF3, TREH, C3orf38, RPL3L, ZNF529, STARD3,
GJB2, FAM111A, LGALS2, PRSS21, UPB1, BIVM, FAM241A, FAM20A, CTRC, GRB2, KLHL7, TMEM61, EIF5A2, AFF4, RMND5B, PMEPA1, GPC4, ARRDC3, MTHFD1, C1orf115, THTPA, RAB11FIP3, YRDC, MS4A15, CLDN12,
JAK2, CXCL12, EPPIN, STH, TAF4B, NUP62, NUMB, ZNF385B, HSPA5, CD33, C9orf152, CEP68, CCAR2, BHLHA15, SLC25A17, PLEKHG4B, ISY1, DNAI4, SDHB, TZMP1, CYB5A, SSC5D, PANK4, SAP30L, SLC19A1,
PRR4, TMEM178B, PEMT, PCED1A, TMEM265, FJX1, HP, RCN2, EBF2, ORC4, ZUP1, BBX, PPP2R5A, ZC2HC1A, GTF2IRD2, BSDC1, FUZ, FBLN7, PDSS2, MYCN, ARHGAP4, ZNF609, SPAST, CHD5, ZC3HAV1,
CCDC183, ENO4, NUDT4, KCNMA1, ACSL6, ADHFE1, PCNX1, POMZP3, DNAJC25, GP9, PRPF39, ASPDH, MEX3D, DKKL1, ILDR2, FGF20, PTPN9, TRIB2, DAW1, HAND2, UFM1, CCNF, FGD1, MRPL34, CENPI,
ADGRB3, CFDP1, ADGRD2, MYO1A, SNPH, CAPN3, SF3B2, CIAO2A, OPN3, GPR158, SCAPER, PCDH15, CELA2B, CD5, PRKCZ, SYT9, CNGA1, TLE7, TMEM14A, PTGR1, XG, ZNF365, KDELR2, TRBV20-1, CRIPTO,
SAA4, NSUN2, SPDYA, HSP90B1, SPAG17, PTGR3, C2orf72, C6orf58, MTRES1, MRGPRF, IL6R, POF1B, CRLF3, MYH3, CAPRIN1, DPAGT1, COL21A1, SPOPL, PLCG1, MON1B, RSRC1, ANKRD7, VHL, LRRN3, CYP3A4,
PRXL2A, AP3M1, C9orf153, ANHX, RAB3A, CCZ1, GABRQ, SH3BGRL, OXNAD1, AFG3L2, FAM153B, AP2B1, IQUB, SPCS1, SYNE4, KPNA7, RPL24, IFIH1, ANP32E, PIH1D1, WDR1, RSPRY1, MRC1, IL27RA, ZDHHC15,
MYEF2, NME9, KCNG3, MRPL14, KLHDC1, LGALS9C, KLF3, PYGO1, PLCZ1, FAM53C, NLRP2, MSMP, KCND3, TMEM220, MAD2L2, ACIN1, TEX52, ALKBH3, PCDHB6, H1-3, GSK3A, PUDP, TBC1D8B, ARIH1, PLXNC1,
TARS2, AGBL4, SNW1, SHARPIN, IRF6, TLR4, UBE2S, NDUFAF8, CLP1, UBR5, MFAP4, MAP2K3, SLC38A2, MND1, SLC25A6, LAGE3, TATDN3, TNRC6A, RORB, CTF1, RPL15, TMEM8B, PPIH, NUP155, BMERB1,
GORASP2, VEGFB, RPL10, SLC25A11, UXS1, POPDC2, MAFF, ATP23, CDK18, PYROXD1, SETD7, PPM1E, CAST, C6orf47, TMEM71, FAM151B, CLCN1, AP5B1, CFAP221, BICDL2, SHD, SLC2A9, BMAL1, GRIK5, PHF3,
ZBTB33, PTRHD1, FGF17, RPS6KA5, HARS2, NCOR1, CYP2D6, S100A8, KLHL14, STYX, RAI1, HACL1, RPL6, ZNF141, ST14, RNF223, TMEM41B, FAM170B, ENTPD5, TMED7, TSC22D3, KIF20B, DHRSX, FIG4, INSM2,
EOGT, SPHKAP, ITPKC, EML3, CTAG2, ENTREP2, BCL7C, NCBP2AS2, SLC9A8, P3H4, IFNGR2, TRPM3, HDHD2, ADIPOR1, NLRP3, DNAJC5G, DNTTIP2, TRIL, AGR2, LHX5, CATIP, PRRT2, DLX3, TET2, RGS12,
TSPAN6, THADA, VMA12, SLITRK2, S100A14, USP18, BCL2L10, USP28, RAP2A, GPR137C, OSBPL11, NCKAP1L, AHNAK, WASF2, ZBTB41, MARF1, ZNF441, SHLD3, GPN3, CFAP100, ISLR2, ELP2, ARHGAP35, FAM174C, TIMM10B,
AKT1S1, UPK3BL1, FXYD5, SRPX, MAD2L1, BOK, PCYT2, HLA-DMA, DNAJC25-GNG10, SMARCD3, TUNAR, GSX1, EIF4A2, KRTAP5-5, OSR1, ZNF292, STAG3, ARF6, DMAC1, NOTCH1, DUS3L, PRDM9, JRK, NPBWR2, GCSH,
SCGB1A1, PIK3C2A, POLA1, KRTAP5-9, KBTBD2, ABTB1, ASTN1, F8A1, POMT1, FOXJ2, MGMT, MCRS1, PCSK7, CEACAM16, SYCE2, RENBP, ATAD3C, KIRREL1, RNF123, RAB22A, ILF2, NPY2R, ZBTB9, BMP2K, HVCN1,
CYP3A7, CIAO2B, PASD1, FHIP2B, ARL13B, TFAP4, PDCD4, FRS3, MAGEH1, MSANTD4, KCNK5, YES1, GFI1B, TGM4, FAM86B1, KCTD9, MEOX2, NADSYN1, RBFOX2, HEY1, PABPC4L, TLCD3A, TRPV6, TRAF5, MEOX1,
DDX55, RNF149, MRPL28, LSM12, GPR37, SLFN12L, PLEKHD1, OXR1, ADAMTS17, LGALS4, ZNF283, APLP1, TEC, KLHL27, UBL4B, GDA, NDUFAF2, TBL1XR1, GPX8, ABCB7, LRRC73, NINL, SNRK, MAPK10, ZG16B,
HERC6, FST, RNF103, KCNG4, RAB4B, CBFA2T3, FAM177A1, AP3B1, KRT222, GFPT2, SYP, IFT22, PLK2, MORN1, ACSF3, STARD5, KHDRBS3, PFN3, DYNLRB2, TMOD1, STAM, TCAIM, PSMC4, SOD3, MAML2,
DRC9, PEX12, MRPL30, PDE11A, KIAA0825, TULP1, RAP1GAP2, NRCAM, PIK3CG, CCND3, CCL3L1, ZNF576, SPIDR, RNF14, PPP3CB, NKAIN1, MEF2C, F2RL1, NAA30, SUCLG2, LMTK3, RILPL2, YARS1, THG1L, PCBP1,
SYT3, RPL18A, PRDM16, S100P, DMBX1, NAIP, MTMR9, NALF1, REPS2, NKD2, ZC3H12D, CHCHD2, C5orf58, S1PR3, KANSL3, RPE, TPM1, CLEC16A, PRDM12, GPRASP3, ZYG11A, EXD2, KBTBD12, NEMP2, FGF18,
PFKM, MIR1915HG, CMIP, AGAP5, NOC4L, ARHGEF12, RBCK1, SRD5A1, WAPL, EXOSC5, MARCHF6, SLC25A18, ZNF747, CNPY4, SPATA24, COL7A1, MZT2A, H2BC12, NEK11, NPFF, GEMIN4, MAPKBP1, ALKBH1, LOC440313, DNAH3,
GPRC5B, THYN1, PLRG1, ZNF722, DNAJA3, EIF2S3B, DSG2, IARS2, CATSPERG, ZNF277, NIPAL3, ZNF724, EHBP1, CCDC24, OXCT1, DMTF1, GALNT13, P2RX2, TLE3, ARHGAP11A, CELF5, ADGRG3, KRTAP2-4, AFG2B, CEP15,
NAGLU, KDM6B, F12, SOCS6, CDC42BPB, KLF7, WFIKKN1, SDR39U1, SUN2, DOK3, UBFD1, EPSTI1, KLHL3, ZBTB47, SLC25A39, SNF8, PPP1R10, GOLGB1, IRF5, ZSWIM4, MED16, GLOD5, AKR7A3, PCCB, C19orf73,
VSTM2L, KCMF1, JAKMIP2, METTL15, PDIA2, SURF2, MAPK8, HSDL1, CLNS1A, DYNLT3, STOML1, RND1, RGL1, MRPL2, NXPH4, DLAT, HGD, MYLK3, SLC38A6, OLFML1, ADGRG7, R3HDML, BOP1, RRP15, RARG,
MBOAT7, SCNM1, THBS3, PRICKLE3, PCP4L1, C1RL, RIMS2, RNF13, NPTX1, PBX1, CPSF2, MGA, USH1C, CISD3, SRPK3, FITM2, ECHS1, SF3B3, LRIF1, NOMO3, UGDH, ATAD3B, KIF19, PLA2R1, NECAB2,
SUCLA2, VIRMA, PDIA3, ZNF211, PTPRH, MT1F, PLVAP, AHI1, PRSS50, LVRN, ZSCAN4, IHO1, NDRG1, FRZB, DOCK9, C5orf24, FOXO1, SRPK1, BACE1, ACAD11, TBCB, TKT, BMP8B, PVALB, NEDD4,
STON2, FMO4, ITGA2, LRRC75A, ILKAP, NTNG2, HS6ST3, PPP1CB, EPHB3, ZNF467, ABCC4, TMEM106B, C1QA, DLGAP4, SOX13, SCTR, CCDC27, KRABD3, CLEC4C, PRR30, COPG2, ZFP64, TAOK3, TNFSF15, MOSPD2,
FMNL1, CAT, ZCCHC24, SAGE1, GFUS, TAF10, CCNB2, MIS18BP1, MTMR6, DDX10, UEVLD, NUP42, DGKZ, MYNN, UNC5CL, ARID3B, ABRACL, SUMF2, FXYD4, IAH1, PSD3, EPHA3, MAST1, ATF4, SMC6,
SLC7A3, MXRA5, STAG2, AURKB, GCSAML, PFDN6, C12orf57, MORC4, CHDH, HHIPL1, MPI, ZNF653, PKP1, RIMS3, TTN, SIAH1, SALL4, AMER1, NLN, RABL3, RASGEF1A, ZDHHC13, THEMIS2, NAA15, DDX18,
ZDHHC20, AGPAT2, SLC11A2, IGHV1-24, SLC10A4, ZNF543, CPSF1, NEFL, IFT80, PACS1, CLCN2, EP300, EID2, PEX11B, C5orf47, NONO, ETV2, CCDC30, PLA2G4C, PTPRE, MPPE1, OARD1, ZDHHC7, PDE4DIP, MSH3,
SNRNP48, LIPG, SPG11, WBP2NL, POP5, BTG4, MMP8, LMF2, TRIM4, WRAP73, RAB7B, DBX1, CYP2F1, ACAD10, MRPS28, DHRS3, MRPS30, ZNF207, PIGV, SCGB2A2, CHADL, GPC1, IL38, MIEF1, SYTL4,
PTPRF, LASP1, CACNA1I, DNAH2, ACACB, HSF5, NUAK2, RPL4, ADCY5, SMIM20, MAGEC3, SP100, ADCK5, KLHL10, TINCR, CCDC77, LIAS, MCFD2, SPEM2, NUP107, TLK1, CBR4, OAS2, SIK1B, PDCD6,
TTLL3, RHOBTB1, MRRF, UQCRQ, ZFR2, MAPK13, COL20A1, TMEM50B, GNB3, RAB3IP, ATP6V1B2, TINAG, HEATR1, FZD6, PRCD, FGF11, HRH4, PCYT1B, MANEAL, HPS5, PCP2, HMX2, HNRNPA0, GPR176, FKTN,
ALPI, MED25, CCNA2, GDI2, MYH9, ZNF219, GID4, DMRTB1, ZNF606, BTBD16, MAP3K7CL, SNX5, SLC10A3, ARHGEF37, ANXA8L1, PYGO2, GRIA3, TMEM184B, OXCT2, TAF1L, KCNQ4, VWDE, DNAJC12, NUDT12, MANSC4,
KLHL5, COMMD7, FAM171B, CTPS1, INTS3, CAPG, LEF1, PARD6G, RELL2, RBBP4, SNX16, CSPG5, RIN3, KLHDC8B, NDUFS6, N4BP2L2, LEP, NSUN6, PSMC3, CSAG1, NPHS2, PCGF5, HTR4, MLH3, ARF1,
HES2, CRYGC, NEU3, ATXN7L1, TGFB1I1, CST9, MGRN1, POP4, LRRIQ3, ZNF536, ATP5MGL, UTS2, DLX2, VPS54, MUS81, LAMP3, KLKB1, CAD, CWC15, SMNDC1, ZNF526, GPHRB, CSTF3, RASGEF1B, LPAR3,
CDC25B, TROAP, ZNF189, WDR35, CD36, SLC26A4, CDH3, KDM5A, ADCY10, TEX13D, NOTCH4, TPTE, LRSAM1, SHMT1, H2AC4, TOB1, HRH2, POU2AF3, FA2H, ALDH3B2, FRMPD4, PRAF2, MMP24OS, GLT1D1, ZFP36,
ZNF75A, UBAC1, ZNF772, TRBJ2-2, NUDT5, USP19, SMIM43, FBP1, ANKRD20A4P, PRKAG1, KEL, SCD, HSPB8, FCHSD1, GPR61, GTF2IRD2B, SYNJ2, PRRG4, KAT2B, SFTPD, MYO7A, ARFGAP3, PKLR, NPDC1, DPPA2,
PKD2L2, SLC66A2, IRAG2, MUC19, HSD17B2, ZNF839, DBI, EMC10, PPEF2, MFRP, TIGIT, COL22A1, LOC102723971, TASOR2, RPS3, SLC25A44, ARHGEF26, SYNPO2, NR1H2, HSD11B2, ANKRD31, PTPRS, AMPD3, MPP3, PLA2G2C,
DEFB128, VPS11, PRR5, RXRG, ADCY2, TMEM240, INSL4, SPATA25, SLC25A22, MMACHC, MT1E, PGGT1B, FOXD1, S100A4, STAT2, CFAP99, DSTYK, CYP2S1, TP53INP1, ZNF398, MMRN2, MROH7, EPPK1, RBM15, GRSF1,
KLF4, COPS2, LPP, ALDH16A1, NAT9, RBM14, FOXP2, MMP17, BCKDHB, FANCF, GNB2, TMPRSS11A, TELO2, SPINK4, STC2, TSPAN10, ADAMTS7, LSM14B, AMHR2, KCNK12, LY6K, DAPP1, H3C15, FRRS1L, PZP,
NMB, OTULIN, ORAI2, FNDC3A, MSR1, CHORDC1, C6orf15, HMGB1, CH25H, H2AC14, SLC22A8, PKIA, PTBP2, ADAMTS6, ATP5MC1, KLF13, IGLV7-43, DPH6, CHAF1B, MYADML2, SLC36A4, TRIM32, FAM171A1, NFATC2IP, SNTG2,
TTK, ROMO1, IGKC, DES, MSRA, RGS3, EML4, ZNF843, POLR3A, RUFY2, CHRNA5, C9orf78, CINP, KIF3A, HNF4A, BCL2L1, MDM4, PLEKHM1, MAN2A2, HOXA6, BEAN1, KANSL1L, CRMP1, RLIG1, MTMR10,
SLC3A2, INTS13, CALML6, ADCY6, PLPBP, SUDS3, H2BC17, TNFAIP6, ARL6IP5, PROCR, DHCR7, NEU2, YY2, NIPAL1, ATOSA, PLXDC1, PDHA2, SULT1C4, CLPS, DEFB1, LTBP3, YWHAQ, YDJC, GABRA4, CCNA1,
BRI3, CLDN15, PPIG, CXorf65, NDUFA8, ULK4, BARD1, SAXO5, CPNE4, RFPL1, DNAJC17, SMC4, TPO, MAP3K6, RP1, CEP295, RGS14, ZNF488, LLPH, SVIP, STAU2, ANXA5, EFNA3, CST11, LRFN4
